RNAi_-666_18614019
Homo sapiens, Harmonizome dataset ESCAPE Omics Signatures of Genes and Proteins for Stem Cells

Study: PMID:18614019
Set type: PubMedID
Association: gene-PubMedID associations by PubMedID of publication reporting gene signature
Measurement: association by data aggregation

Genes (67):
YEATS4 IGHMBP2 PHF5A MBD3 DDX54 RNF2 SF3B2 TPR INTS4 LRIF1 MCM6 TRIM28 SUPT16H TCP1 EIF4A3 SNURF MCM7 BRCA1 SMARCC1 SP1 SNRPD2 CBX3 STAT3 SNRPE UTP3
SNRPF SMC4 ARID1A DDX19A SMC1A DHX37 GMNN SNRPD3 EP400 SIN3A RUVBL2 SMC2 DDX18 DDX47 KAT5 SNRNP200 CHAF1B LSM7 BRD4 ZCCHC4 DDX41 SNRPG TRRAP MTREX DMAP1
DHX15 RUVBL1 DHX8 AQR LSM2 LSM6 SSRP1 MCM4 SMARCA4 SNRPD1 DDX39A DDX56 KMT5A CDC5L ARID4A H2AZ1 METTL5
